Organism: Homo sapiens
Source: Harmonizome dataset DISEASES Text-mining Gene-Disease Association Evidence Scores
Set type: disease
Association: gene-disease associations from automated text-mining of biomedical literature
Measurement: association by text-mining

Genes (46):
- PPA1 (inorganic pyrophosphatase 1)
- EPGN (epithelial mitogen)
- ONECUT3 (one cut homeobox 3)
- MFF (mitochondrial fission factor)
- TRO (trophinin)
- MRC1 (mannose receptor C-type 1)
- TES (testin LIM domain protein)
- ESCO2 (establishment of sister chromatid cohesion N-acetyltransferase 2)
- LST1 (leukocyte specific transcript 1)
- TPM1 (tropomyosin 1)
- CD2 (CD2 molecule)
- CD79A (CD79a molecule)
- LIG4 (DNA ligase 4)
- ALPG (alkaline phosphatase, germ cell)
- ALPP (alkaline phosphatase, placental)
- ALPL (alkaline phosphatase, biomineralization associated)
- ALB (albumin)
- HLA-DPB1 (major histocompatibility complex, class II, DP beta 1)
- NONO (non-POU domain containing octamer binding)
- IL22 (interleukin 22)
- OR10K2 (olfactory receptor family 10 subfamily K member 2)
- MALT1 (MALT1 paracaspase)
- IL10 (interleukin 10)
- PRSS3 (serine protease 3)
- PI3 (peptidase inhibitor 3)
- OR4F29 (olfactory receptor family 4 subfamily F member 29)
- FTL (ferritin light chain)
- FTH1 (ferritin heavy chain 1)
- PRSS1 (serine protease 1)
- ANG (angiogenin)
- SPINK1 (serine peptidase inhibitor Kazal type 1)
- IRS2 (insulin receptor substrate 2)
- SCN2A (sodium voltage-gated channel alpha subunit 2)
- BIRC3 (baculoviral IAP repeat containing 3)
- MIRLET7D (microRNA let-7d)
- CCL23 (C-C motif chemokine ligand 23)
- CMA1 (chymase 1)
- RNASE3 (ribonuclease A family member 3)
- LAP3 (leucine aminopeptidase 3)
- CAMP (cathelicidin antimicrobial peptide)
- CRP (C-reactive protein)
- FLNC (filamin C)
- CXCR3 (C-X-C motif chemokine receptor 3)
- TNFSF13B (TNF superfamily member 13b)
- HRK (harakiri, BCL2 interacting protein)
- IL5 (interleukin 5)

Gene set: ascariasis
A parasitic helminthiasis infectious disease that involves infection of the intestine with the nematode Ascaris lumbricoides. Larvae migrating through the lungs cause cough, wheezing and hemoptysis. Bowel or biliary obstruction causes cramping abdominal pain, nausea, and vomiting. Peritonitis, enlargement of the liver or spleen, toxicity and pneumonia are observed when larvae get into the portal circulation. (Human Disease Ontology, DOID_456)
